# thymocyte

Organism: Homo sapiens
Source: Harmonizome dataset GeneRIF Biological Term Annotations
Set type: biological term
Association: gene-biological term associations from literature-supported statements describing functions of genes
Measurement: association by literature curation

Lymphocyte within the thymus; term usually applied to an immature lymphocyte. (BRENDA Tissue and Enzyme Source Ontology, BTO_0001372)

Genes (39):
MYB, TP53, NHEJ1, NRP1, IGF1, CD38, BIRC5, CARM1, HBP1, IL7, NFKB1, TRB, AKT1, TMEM131L, EGR1, SEMA3A, TRD, THEMIS, LAT, TRA, BCL11B, CDH1, NR4A1, ETS2, ITGA5,
TAL1, TRG, ITGAE, LGALS9, NR4A3, GRB2, HDAC7, LTBR, EPHB6, CLMP, FOXP3, AHR, CXCR4, CXCL12
